urea cycle
Candida albicans SC5314, Gene Ontology annotations

The sequence of reactions by which arginine is synthesized from ornithine, then cleaved to yield urea and regenerate ornithine. The overall reaction equation is NH3 + CO2 + aspartate + 3 ATP + 2 H2O = urea + fumarate + 2 ADP + 2 phosphate + AMP + diphosphate.

Identifier: GO:0000050
Synonyms: ornithine cycle; urea biosynthesis; urea biosynthetic process
Parent terms: is a biosynthetic process; is a urea metabolic process
Aspect: biological process
Evidence codes: IBA biological aspect of ancestor; IMP mutant phenotype

Genes annotated directly (2):
- ARG1 (argininosuccinate synthase): involved in, IBA
- CAR1 (arginase): acts upstream of or within, IMP PMID:32788384 | involved in, IBA
